Gene list: Deafness dystonia syndrome
Species: Homo sapiens
Database: Enrichr library Jensen DISEASES
Set type: genes associated with a disease
Resource: http://diseases.jensenlab.org/

Genes (18):
ANO3, SLC25A12, TIMM23, ATP1A3, TIMM10, DPP7, GCH1, BTK, TIMM13, CIZ1, SUCLA2, DCAF17, TIMM8A, GNAL, SERAC1, TIMM9, TAF7L, TIMM8B
